Factor: ZNF558 (zinc finger protein 558)
Species: Homo sapiens
Database: ChIP-Atlas target genes
Method: ChIP-seq peaks within 1 kb of the transcription start site, averaged over public experiments; at most 1,000 genes are listed

Genes ranked by mean peak score (1000):
NPAS4 XKR7 SPATA18 IQSEC3 RHOG HTR5A RAB37 RANBP3 CELSR3 BARHL1 MTRNR2L2 GLRA1 L1CAM CPLX2 CHGB INSM2 SUGP2 ARMC6 LHFPL5 BLCAP HPCA MTRNR2L8 TTC1 KDM3A GDAP1L1
STAT6 SNAP25 NPPB MAPK8IP2 UBE2Q1 CASC3 EPHA10 CDIP1 ABCC6 VGF SLC7A6OS PRMT7 POLR2J3 MTO1 UNC80 LOC112694756 SCRT1 PEX3 ADAT2 NUF2 SPOP KATNA1 PCNA NTSR2 MMP24
LEMD3 SCRT2 PMS2 AIMP2 RBM28 RNF130 KLF11 STX16 TTI2 RFC1 HEMK2 OGDHL SRRM3 IKZF3 PTPRS CCDC92B AATF TIGD1 EIF4E2 HBQ1 GCFC2 NDUFS7 STMN3 MED21 POLR3E
PMVK USPL1 HMGB1 SLC39A3 MED23 HES3 PTPRN H4C12 TEFM WDR36 EVI5 PAXBP1 ZFYVE27 RSPH3 RRN3 LRRC59 SYMPK FOXA3 HDAC2 CHRNB2 RPL27 SCAND1 WDR74 SLC12A5 GBA1
CHGA SRFBP1 VTA1 NMBR DNAJC6 CENPA ANKRD36 PGRMC2 SCAMP5 TMEM242 TTLL1 KCNK12 RABGGTA NDUFAF5 ESF1 FRA10AC1 PCSK5 MTF2 PIK3R3 VWC2L STAT3 RPS7 IPO4 CDK5RAP1 ANKRD36C
ANK1 SF3A3 MARCHF4 ZNF337 SCGN NEURL2 CTSA ATG5 NOC3L NCOA5 GTF2H2C_2 RBBP5 DTD2 ANAPC11 ALYREF ZNF292 NME1-NME2 NME1 RBSN PDE1C DDX1 GINS1 KANSL3 MRPL44 ACAD9
SNRPB TINF2 PSMD3 ZNF461 RETREG2 CNPPD1 AP3S2 SOS1 TRIP4 FMNL3 MRPS23 MFAP3 FAM114A2 ZCCHC3 RNF187 RAD54L2 NRL MRPS31 GTF2H2 NSUN5 NRSN1 E2F6 GRM1 RPL31 PRMT5
HMGA1 CCDC107 DCP1A DHDDS WDR70 PAFAH2 MFF ENOSF1 SLC24A1 INTS14 ABT1 POLE4 SST SEZ6 NR1D1 GOSR2 CEP295 CBFA2T2 H4C15 H4C14 DHRS4 SAYSD1 DSTYK BCL7B WDR43
CMTR2 AKAP10 ALG10 ABCA3 PGBD5 TCAIM CERS6 ZNF391 STK25 NDUFS3 KBTBD4 CRLS1 CCDC88A RND1 TOMM5 TMEM181 SSBP1 SEC14L1 FANCL RPL37 CHRM4 SLBP STX18 MRPL3 GTF3C3
HDAC4 UTP11 TTPAL CCAR2 ZNF529 ZNF227 INTS12 GSTCD SLC25A36 BAIAP2 USP14 WASHC2C RMND5A MTIF2 NUP62 IL4I1 ATF5 ODC1 HECTD1 SMG8 SLC25A21 CACYBP LAMP1 GTF2H2C C19orf53
SCFD1 PRKDC MCM4 SF3A2 PLEKHJ1 LRP6 TATDN3 TAF3 NSL1 MIPOL1 IRF9 TM9SF1 RABGAP1L PHF1 ZNF773 G6PC3 ZCCHC7 FITM2 TMX3 CCDC102B EIF2B3 H4C11 UTP3 ZNF527 NOL7
KDM8 PSMD7 CCNC AAR2 CRH AIP PLEKHM3 SVOP H4C3 UBOX5 FASTKD5 DCAF11 HEATR5A TBC1D13 SLC25A10 RMND1 DCPH1 RAB5IF EXOSC6 RIF1 ZNF233 TCFL5 AARS2 NHLRC1 BMS1
SMARCD2 RSL1D1 CNPY3 ZMPSTE24 SUPT7L SLC4A1AP CPPED1 PET117 NRSN2 KAT14 IFT38 TMEM259 MRPL45 SCAF11 COX16 TOB2 SGF29 GPR137 CCDC59 ACTR3 NSFL1C GMCL1 SNX17 RBM18 MRRF
FAM177A1 EIF2B4 KCNH6 COPS7B NDUFAF1 TPH2 ARFGAP3 MYPN ERCC5 ZFP1 NOL6 AURKAIP1 TUBA1B SIRT4 CWC25 LUC7L SGTA MYH7B GSS CSTF1 AURKA PDLIM5 CDIPT ZNF84 EIF3CL
EIF3C DCP1B USP30 SNRPE LMCD1 CPQ CLCN7 TOX4 SNRPB2 RAB2B EPB41L4B TOMM34 VPS33A DDX18 TBL3 KAT5 CYB5R4 STK4 ITFG2 NR1H2 COPS7A ZKSCAN2 SYP MNAT1 G2E3
EIF2D SLC44A1 RBM45 PPP1R3C FAN1 SDHAF3 CDCA7 TRMT6 MCM8 ATIC SPATS2L MC1R SLC30A6 OSBPL8 RPS29 RPS15A GOPC CTNNB1 LTV1 ZNF221 GTF2H4 DPP9 SPEF2 PTP4A2 NAGK
HAUS5 SNAP47 JMJD4 CSE1L CNTRL C5 AGPS EFTUD2 DNAAF19 ALKBH2 TMEM101 PPARD EPM2A POLG MRTFB TSEN54 CASKIN2 TTI1 TMEM169 RPRD1B PECR LDHA ENO1 ATP5MC2 RWDD1
PAQR4 MPHOSPH10 MCEE TMEM186 SLC45A4 SLC37A4 PMM2 EIF1AD CHEK1 BANF1 PTPN4 COX7A2 ZBTB45 MOB4 HBS1L SEH1L WTAP SOD2 PUM2 GINS3 FAM228B LRP2BP ANKRD37 TRIM15 CCNL1
ROMO1 PCK2 NFS1 GTF3A HM13 HEXA DRG2 NHEJ1 MAP2K2 CPNE4 RUVBL1 RBM12 PEDS1-UBE2V1 PEDS1 EBAG9 CPNE1 GEMIN2 SF3B6 USP37 CNOT9 EIF4A3 C6orf136 C2CD5 RMI2 APMAP
WDSUB1 HAAO COMMD1 CCT4 ASPHD1 ZBTB9 HARS2 HARS1 ESYT3 DDX41 PNPT1 CDC73 ZNF23 VRK2 MRPL21 IGHMBP2 MARCHF7 TACO1 MIA2 DBI C2orf76 BRMS1L USP4 NPDC1 NPRL2
CYB561D2 WWOX RPS15 RPL5 MSL2 MRPL38 LRRC37A3 DYNLT2 ERMARD DNAJC11 BRF2 ARIH1 TRIM67 NLE1 ZNF780A PAK1IP1 KAT8 GDF5 C6orf52 C14orf119 ACIN1 RNASEH1 METTL9 ZSCAN30 ZNF843
RUNDC3A NOL11 TOR1AIP1 PARP2 HEXIM1 RPL23 KLHL20 RNMT MIMS1 EAPP RANBP2 SEC22B RPL10A PSMF1 NBPF1 DDX19A ARL6IP1 TBC1D15 PPIL1 OLA1 COQ3 CKLF-CMTM1 CKLF ACTL6B ZNF790
ALG10B WDR35 DDX46 CUL9 ZNF219 UGGT1 NOP16 HIGD2A TUBGCP3 EXD1 CHP1 MRPL27 HSPE1-MOB4 HSPE1 HSPD1 EME1 CFDP1 SAMD4B KDM5C H1-2 GOSR1 FEM1C TBCD USP42 TMEM230
DNAJA2 VPS52 TMEM222 RPS18 PLS1 FANCA PTDSS1 MTERF3 EXOC2 TBC1D19 FUS FOXRED2 AHCY ZNF382 TNFRSF19 NCK1 LUC7L2 PREPL POLR1B DPY19L4 CAMKMT PC DCAF10 CDC5L ATP6V1B2
SMG1 POLDIP3 MIEN1 ZNF829 ZNF568 TAOK2 SLC25A13 MRPL17 DHRS4L2 UNC50 TMEM268 PYGB MRPS18C HELQ FAM227B DTWD1 COA5 TMEM106B NABP1 UBE2Z PHF3 LONP1 CATSPERD ZNF585A SRSF6
ERAP1 CISD1 H4C2 EDC4 NUBP1 COMMD4 ABCB6 DIABLO PDE12 ZC3H6 TTC7A SPAG9 PCBP2 MCFD2 LCLAT1 FAAH DMAP1 CCDC83 ZNF571 ZNF540 ZNF3 ZNF71 WFDC3 TUT1 PRPF6
PPIP5K2 GIN1 DNTTIP1 ATXN2L RPS3A AKAIN1 USP32 THUMPD3 LTA4H TOP3B FOXN2 ABCF1 ZNF335 MRPS14 CCDC174 STAT1 RPLP0 PRRG2 NOSIP DNA2 CRNKL1 CFAP61 CCT2 SH2B1 CTSH
KICS2 SIAH1 TTC9C SPAG4 RIOK1 HNRNPUL2 HINT3 CAGE1 ATP5F1E PSME3 PSMD12 NDUFA12 NAGPA KCTD5 ENTPD6 CCDC66 C10orf88 ADSL MCOLN1 ADSS2 SLC35F5 CPN2 CRB1 ZFR SMIM26
NSG2 NCBP2AS2 NCBP2 RPL37A NCOA3 H4C8 GPN1 COMMD2 CCDC121 XPC TOR1A RABL2B POLR2C LSM3 GABPB2 CLVS1 TMEM14B SPRYD4 SIRT1 NUP54 MRPL53 BUD13 TRIM44 SRP68 NOB1
FMC1-LUC7L2 FMC1 ARHGEF1 ZZEF1 ZNF473 VRK3 RAD50 GDAP1 EIF3B E2F3 CYB5D2 THOC3 MRPL58 FERMT1 ZNF576 ZNF420 ZNF260 RBM42 IRGQ SYS1 HS3ST2 GTPBP3 ACSL6 RBL1 CTNNBL1
RTTN PGD ANKRD36B TPRKB SPHK1 SPDYE14 SPDYE10 PDE4C RPS20 GZF1 ADK MRPS5 FBXL17 COPS6 AP3B2 PPP6R1 MLST8 COPS8 SLC35A3 PTGES3 OSGEP EFCAB13 APEX1 TSC1 SMARCAL1
NUS1 GFI1B RNPS1 ESCO1 DHX33 COQ9 CIAPIN1 CCDC90B BCL2L2-PABPN1 BCL2L2 TMEM18 TMEM179 RTF2 EFHD1 TRPC4AP TAB1 PARL TIMM22 PALB2 NUCLEOLIN DCTN5 ABHD12 TM9SF4 NANP METTL1
EEF1AKMT3 BLOC1S5 ZNF383 UBAP2L HOXB13 DDX39B CTDP1 LTAP1 ZSWIM7 TTC19 LAMTOR5 GRM2 SPNS1 SRP54 SLC30A5 POLR3D NET1 MDN1 DDX19B CEP162 ATG16L1 RRP15 PPP4R3B HNRNPC EEFSEC
ZNF181 ZFPM1 PHF5A ATAD2B AGGF1 ACO2 H3C3 GSTA4 GOT2 ECH1 COCH CLTC API5 ALG1 ZNF783 THTPA SEZ6L2 NOP9 KDM1A DHRS1 CDC27 VPS16 SDR39U1 SCNM1 PCED1A
OXA1L LYSMD1 KNOP1 FEM1B ERCC1 EID2B DPY30 DPP8 UCKL1 NUP107 HIBCH AHI1 VPS13B TASOR XTBD1 YPEL1 TMEM14A RRP1B PLD6 KCTD13 HSF2BP CLU RAB18 PSMB5 PCNX4
MLH3 THNSL1 SURF6 NDUFAB1 ERGIC3 CFAP20 TMEM41A STT3B MTHFD2 HIRIP3 ARL4D SMG5 POLR3B LDAH CDC16 ATRN SULT1A4 SULT1A3 MED4 MDP1 HDAC5 BICDL1 ZGPAT STXBP3 SMN2
SMN1 SACM1L MRM3 GLOD4 ARFRP1 ANP32E TOMM22 RBBP9 PRDX1 PIMREG NOP58 HDDC2 GPR158 GDI2 EXOC6B C1QBP ATP5MC3 SCAP RUSF1 MZT1 BORA ZNF165 STX4 PPM1G MRPL52
MEMO1 GTF2IRD2B THUMPD1 RPL38 HNRNPDL SACK1D ENOPH1 BSN ANO10 ABHD5 SMAP2 RNF43 CCDC126 ADPRS TIMM23 RBM34 HSF4 FGFBP3 RINT1 NFAT5 DHX40 DCPS BIRC6 ARL14EP AP1G2
ADAT1 SRSF1 SEC23A SCAPER LATS1 IDH3B UBE2L3 FBXW8 ATR TRMT61B TFPT PRPF31 OVCA2 ZER1 TBCB POLR2I GLS2 CDK5RAP3 XRN2 NOLC1 MTERF1 ELOVL1 DR1 NAA20 MED31
GGCX DHX16 COG7 C17orf100 TMEM9 PRKAG2 GRIA2 GCDH UQCC2 UFL1 MDM4 LSM5 GRPEL2 CYCS ZNF451 RIOK2 HEBP2 FANCD2 ERLEC1 COG3 ASB3 SNX5 SLX1B SLX1A MGME1
